Gene set: positive regulation of tumor necrosis factor production
Species: Homo sapiens
Database: Harmonizome dataset GO Biological Process Annotations 2023
Description: Any process that activates or increases the frequency, rate, or extent of tumor necrosis factor production. (Gene Ontology, GO_0032760)
Link: http://amigo.geneontology.org/amigo/term/GO_0032760
Set type: biological process
Association: gene-biological process associations from curated gene annotations
Measurement: association by literature curation

Genes (79):
AGER, AMH, APP, ARFGEF2, ARHGEF2, AZU1, C1QTNF4, CCL19, CCL3, CCR2, CD14, CD2, CD84, CLEC7A, CLU, CYBA, DDT, DHX9, EHHADH, EPHB2, FADD, FCGR3A, FRMD8, FZD5, HAVCR2,
HLA-E, HMGB1, HSPB1, IFIH1, IFNG, IFNGR1, IL12B, IL17A, IL1A, IL23A, IL33, IL6, ISL1, JAK2, LCP1, LGALS9, LILRA2, LILRP2, LY96, MAVS, MMP8, NOD2, OAS1, OAS2, OAS3,
ORM1, ORM2, PF4, PLCG2, PSEN1, PTPN11, PTPRC, PTPRJ, PYCARD, RASGRP1, RIGI, RIPK1, SETD4, SPHK2, SPN, STAT3, SYK, THBS1, TIRAP, TLR1, TLR2, TLR3, TLR4, TLR9, TMEM106A,
TNFRSF8, TWIST1, TYROBP, WNT5A
